# Diabetic Embryopathy

Organism: Mus musculus
Source: Rat Genome Database disease ontology annotations
Evidence codes: IMP mutant phenotype

Pathophysiological condition(s) of the fetus in the uterus, as a result of maternal diabetes.

Genes annotated directly (1):
- Fadd (Fas associated via death domain): IMP PMID:26419589

Identifier: DOID:9009219
Parent terms: is a Fetal Diseases; is a Diabetes Complications; is a Pregnancy Complications
